Ragulator complex
Danio rerio, Gene Ontology annotations

A vacuolar membrane-anchored guanine nucleotide exchange factor (GEF) complex for the Rag GTPases (Gtr1-Gtr2 GTPase complex GO:1990131) in TORC1 signaling pathway. In human, Ragulator is comprised of the membrane anchor subunit LAMTOR1 (Meh1p in S. cerevisiae, Lam1 in S. pombe), a GEF subunit LAMTOR2 ( Slm4 in S. cerevisiae , Lam2 in S. pombe ) , LAMTOR3 (no S. cerevisiae ortholog identified, Lam3 in S. pombe) , LAMTOR4 (no S. cerevisiae ortholog identified, Lam4 in S. pombe), and LAMTOR5 (no S. cerevisiae or S. pombe ortholog identified).

Identifier: GO:0071986
Synonyms: MAPKSP1/ROBLD3/C11orf59 complex; Rag GEF
Parent terms: is a guanyl-nucleotide exchange factor complex; is a membrane protein complex; part of vacuolar membrane
Aspect: cellular component
Evidence codes: IBA biological aspect of ancestor; IEA electronic annotation; ISS sequence or structural similarity

Genes annotated directly (6):
- lamtor1 (late endosomal/lysosomal adaptor, MAPK and MTOR activator 1): part of, IEA; IBA
- lamtor2 (late endosomal/lysosomal adaptor, MAPK and MTOR activator 2): part of, ISS; IBA
- lamtor3 (late endosomal/lysosomal adaptor, MAPK and MTOR activator 3): part of, ISS; IBA
- lamtor4 (late endosomal/lysosomal adaptor, MAPK and MTOR activator 4): part of, IEA; ISS; IBA
- lamtor5 (late endosomal/lysosomal adaptor, MAPK and MTOR activator 5): part of, IEA
- slc38a9 (solute carrier family 38 member 9): colocalizes with, ISS
